Organism: Rattus norvegicus
Source: Reactome, Enrichment Map gene sets
Note: members projected from human orthologs

Genes (10):
Canx, Ebi3, Il12a, Il12rb2, Il6st, Jak1, Jak2, Stat1, Stat3, Tyk2

Pathway: Interleukin-35 Signalling
Identifier: 10185637
